ISL1 27105846 Chip-Seq CPCs Mouse
Mus musculus, Enrichr library ChEA 2022

Study: PMID:27105846
Set type: target genes near binding peaks of a transcription factor in ChIP experiments
Resource: https://maayanlab.cloud/chea3/

Genes (1293):
Nkx2-3, Ikbkg, Fgf9, Elfn1, Cyp1a1, Efna1, Rad54l, Crabp1, Tsn, Rab3c, Pparg, Nr2f2, Klf15, Tsr2, Cdh6, C1galt1, Pcdhb1, Tal2, Tbc1d14, Slc2a3, Slc12a5, Lmo3, Mfap3l, Ipmk, Lrfn1,
Chd9, Bcar3, Nup205, Kcnv2, Hdgf, Iqgap1, Ctso, Klhl21, Hand1, Fndc3b, Nynrin, Pmvk, Atg9b, Cln8, Lhx1, Tram2, Foxp1, Pcdh7, Prkci, Mx1, Crb1, Xk, Arhgap11a, Csf1, Suds3,
Itgav, Flt1, Ptma, Ap3b1, Lyrm4, Grid2, Tpbg, Emb, Ptf1a, Pik3cb, Slc22a1, Ivns1abp, Mycbp2, Rbpj, Has2, Cps1, Nostrin, Rpn2, Bach2, Clic6, Crnn, Nrsn1, Kdm2b, Nhs, Rps24,
Pgpep1l, Ccdc141, Nefm, Dlc1, Tbl1x, Fam171a1, Klf4, Arhgap18, Sos1, Rap2b, Pkdcc, Asah1, Fbxw4, Pphln1, Csrp2, Gypa, Slc16a3, Gli3, Id3, Tbx2, Celf3, Ypel5, Podxl, Gulp1, Polg,
Mylk3, Id2, Magi3, Dync1i1, Bcam, Lrrc2, Psd3, Myc, Irx3, Cytl1, Erbb4, Cited2, Frzb, Ercc2, Glg1, Sp4, Ttc23, Bnc1, Tnc, Sack1f, Zmym3, Snx9, Mageb3, Celf2, Fbxo30,
Tmem184a, Fignl1, Pde8a, Tns3, Fzd1, Akap8l, Abcd4, Pisd, Sgip1, Rbpms, Calm1, Tada3, Ubl5, Tbx5, Exoc6, Satb1, Poc1b, Madd, Pdzrn4, Chic2, Kat2b, Rab20, Enpp1, Cblb, Ctdsp2,
Ankrd28, Kdr, Bcl9l, Anapc13, Prkag2, Larp1, Slbp, Ifih1, Krt19, Wls, Cadm3, Prep, Sox2, Dhx40, Limch1, Rfx2, Tbc1d17, Rgl2, Rfk, Snapin, Hs6st1, Nrp2, Rpl14, Crybg3, Mn1,
Timcc, Col18a1, Jarid2, Fam180a, Grhpr, Atg7, Commd7, Mblac1, Ncs1, Fbxo8, Dct, Igsf3, Gata5, Dbp, Neo1, Aebp2, Nr2f6, Naif1, Klhl17, Tbc1d22a, Snrpa1, Maz, Sik2, Smad5, Abcd3,
Lgi1, Cntn6, Cpn1, Trh, Sipa1l2, Plcb3, Foxo3, Ccdc28b, Msl1, Mrpl48, Msrb3, Acoxl, Chsy3, Fut8, Celsr3, Dnajc14, Slc1a7, Lnpep, Tmem86b, Arg1, Frs2, Fbn1, Cpeb2, Pcdh9, Serpina10,
Sart3, Me1, Tcf12, Mcph1, Cdk13, Abca1, Ndufb3, Sox5, Ppp2r5a, Commd9, Wsb1, Gipc1, Tmx1, Cecr2, Lgals8, Phlda1, Sox11, Slc25a21, Slc25a13, Hspb3, Vsig10, Cdt1, Ikzf2, Flcn, Ddit4, Mcoln1,
Lpin1, Lhx5, Rfc2, Nhej1, Adar, Nuf2, Rabif, Atp2a3, Zeb2, Pstpip2, Dennd1a, Wdr7, Gata6, Col11a1, Pcbp1, Podn, Nat8l, Nars2, Tox, Gpx3, Bmper, Krt8, Bend4, Isx, Runx3,
Actb, Pax2, Pygo2, Flrt3, Ctnnb1, Pxdn, Psma1, Aqp1, Robo1, Usp29, Cpsf6, Tanc1, Gale, Gpc6, Slc6a9, Dmrtb1, Kcnc1, Thap4, Slc25a26, Epha4, Stat5a, Osbpl8, Kti12, Epha7, Dennd4c,
Cald1, Kcne2, Mex3b, Nrxn1, Pipox, Sytl1, Antxr1, Kdg4, Adnp, Txn2, Ints3, Meis1, Atf7ip, Utrn, Qrich1, Arid1b, Kif26a, Kcnma1, Trappc9, Tusc3, Dhrs7c, Dmrta1, Hhip, Hexim1, Erf, Etf1,
Dsp, Brpf1, Atp8a1, Pitx2, N4bp1, Med13l, Elovl6, Tcerg1l, Mboat1, Fam107b, Nt5c2, Ywhaz, Dlgap1, Xbp1, Ninj2, Olfml3, Prdx2, Alox5ap, Msi2, Paxip1, Mep1a, G3bp2, Mki67, Helb, Zmiz1,
Axin2, Cap2, Rexo1, Pdzrn3, Ccnd2, Gsc, Mbl2, Lama1, Cdc42ep3, Ccdc85c, Rasl10b, Camk2d, Ints10, Hinfp, Wnt5a, Alx1, Tmed2, Arid5b, Ssbp2, Med12l, Cdon, Cpm, Stk38l, Fdx1, Efna5,
Neil1, Kdelr3, Gga1, Fosl2, Lypd6, Cdk2ap1, Fanci, Neu3, Ogfod2, Slc38a6, Fbxo46, Myof, Pak4, Cntn4, Arhgap8, Rcor3, Slc35b1, Kctd10, Atn1, Kcnn2, Ier2, Dapl1, Atg16l2, Limk2, Cdc14a,
Arid1a, Prdm4, Srpk2, Tm9sf1, Foxa2, Raf1, Farp1, Cebpa, Ghrhr, Gramd1b, Phkb, Phka2, Arhgap31, Npc2, Parva, Wnt2, Sec24d, Myl7, Insig1, Slc7a7, Nr2c2ap, Afmid, Akt2, Sst, Auts2,
Arrb1, Ints7, Rap2a, Blmh, Ppp2r3a, Ibtk, Irf2bp2, Ect2, Ust, Heph, Synm, Ldb1, Psmb8, Gli1, Ddah1, Rnf32, Dnmbp, Paox, Schip1, Nrip1, Spred2, C1qbp, Unc5b, Tbx20, Cobll1,
Txnrd3, F2rl1, Pan3, Arl6ip6, Bahcc1, Adam12, Spink13, Dcp1b, Celsr2, Ephb3, Mgat5b, Mrpl23, Zc3h7b, Msx2, Sfrp5, Pomt1, Tmem38b, Fnbp1, Pde3a, Nek10, Ppfibp2, Loxl1, Pde4d, Ctnnd2, Ccnl1,
Prkd1, Dlgap4, Fat3, Igsf11, Slc26a6, Dab2ip, Mrpl15, Flrt1, Mmp13, Slc30a4, Rabgap1l, Dmrt3, A2m, Lyzl1, Gnas, Scin, Nup85, Prr14, Tsku, Fkbp15, Cldn23, Nf1, Gtpbp3, Apod, Cul1,
Jun, Cdk8, Gatad2a, Lrch4, Synpo, Gas1, Hs3st3b1, Insr, Usp9x, Iqch, Arfgef1, Snrnp35, Dynlrb2, Ppat, Actn1, Mllt6, Popdc3, Arglu1, Myocd, Zbtb16, Pygo1, Cdca7, Ppp3ca, Dlk1, Stx8,
Serpina12, Smad6, Hadhb, Agap3, Clasp2, Ptgfrn, Kcnn3, Gnb2, Kdsr, Dazap2, Gja1, Cadps, Oaf, Chst15, Hdgfl1, Eya1, Sema4c, Rnf144b, Tlk1, Pura, Slit3, L1td1, Wasf2, Opcml, Ccdc102a,
Serping1, Dppa3, Cnr1, Hlf, Tlx3, Amotl1, Arhgef16, Syt1, Rpl34, Chrnb4, Omp, Epc2, Esrrg, Ttl, Hmbox1, Myzap, En1, Parp1, Psmc1, Tln2, Spry1, Slc31a2, Sox6, Dnmt3a, Dytn,
Atp8a2, Nr2f1, Cnksr2, Tmprss2, Cyp26c1, Irf2bp1, Irx5, Lrtm2, Casz1, Lyst, Hdac2, Rwdd2b, Prtg, Lmo7, Tesc, Lrch1, Shroom3, Kctd16, Polr1a, Sall4, Pcca, Rarb, Macf1, Zfp36l1, Sp5,
Rab33a, Gli2, Ppm1l, Junb, Smc2, Baz2a, Wwtr1, Pik3ip1, Ap1s3, Pax1, Thnsl2, Cd248, Slc45a1, Pafah1b3, Dapk2, Acap3, Rere, Mical1, Supt4a, Eif3b, Fbrs, Gpr37l1, Fam53c, Rtbdn, Dut,
Abhd2, Tm9sf4, Hrc, Angpt2, Tnni1, Shisa7, Ltbp4, Dad1, Foxp4, Suclg1, Tbx1, Alkbh8, Ctdsp1, Tspan4, Rnf26, Cfc1, Tlx1, Hmga2, Rbm20, Creb3l1, Ppp1r9b, Crb2, Hus1, Ankrd33, Llgl2,
St6galnac5, Calm3, Tox2, Masp1, Tbx3, Unc5c, Wwc2, Cga, Fkbp14, Ddx3x, Ube2q2, Ube2v2, Fgf11, Cxcr4, Phrf1, Phtf2, Eya4, Lmo4, Dbx1, Chd8, Per2, Hipk2, Ppp1r3a, Setd1a, Cyth2,
Lamb2, Rbbp9, Ston2, Hnrnpl, Rybp, Thumpd3, Ryr2, Fbxl14, Cdkn3, Keap1, Cntnap2, Zcchc14, Hsp90aa1, Tuft1, Fshr, Dock7, Agtpbp1, Mtmr10, Ctbp1, Tcf3, Hes1, Spry4, Wdr11, Ddx11, Furin,
Hcn4, Ctnnd1, Nfkbiz, Fgf14, Cdkn1c, Ell, Bcl11b, Hsd17b12, Pard6g, Suox, Mybph, Thap1, Kctd14, App, Enc1, Cyth3, Trdmt1, Cdkn1b, Pde6a, Faah, Lsm6, Asah2, Npas3, Mapkapk5, Epc1,
Tmem135, Ano6, Adcy4, Mrps18a, Tgfbr2, Pitx1, Ovol2, Sgpp1, Gata3, Slc12a2, Slc39a10, Tjp3, Nags, Tfpi2, Bace2, Ncam1, Efnb2, Sall1, Parp11, Nfkb1, Slc25a23, Maml3, Lrrc28, Pcdhgc4, Zfpm1,
Cited1, Rbbp8, Ror2, Kit, Tmem131, Tpm1, Sh3rf1, Met, Bcl9, Dtx1, Nhsl2, Ccr4, Hectd3, Trpv4, Gmds, Npvf, Farsb, Matk, Fgf10, Npffr1, Uchl1, Armc2, Shisa2, Gtf2b, Spsb2,
Cdc6, Mtx2, Tnrc18, Foxi3, Fryl, Slc27a6, Cwf19l2, Plekha6, Foxa1, Spocd1, Bbs9, Bbc3, Lrig2, Lysmd4, Fgfr2, Sulf1, Lrp12, Gpr22, Tacc1, Dst, Gpr151, Trappc5, Ipo13, Atp10a, Ephb2,
Lrig1, Usp2, Slc25a12, Pdlim2, Ednrb, Lsp1, Hlx, Mrm1, Casr, Pnpla6, Usp3, Slc1a2, Slc9d1, Pdik1l, Ranbp9, Rab27b, Rasgrp3, Thy1, Igsf21, Unc5d, Afg2a, Meis2, Abhd13, Dner, Mrgpre,
Dock9, Tgfbr3, Lrrtm1, Prdm1, Elavl2, Zfand3, Mbip, Ugdh, Plcxd1, Prkce, Sema6d, Atp8b1, Mical3, Mnt, Rpl29, Rfx7, Mecom, Gorab, Plac1, Rbm34, Vps13d, Blk, Foxk2, Cpsf4l, Rai2,
Etv6, Fzd8, Bcr, Sox4, Maoa, Ccl26, Glipr1l1, Hey2, Atf6, Golga5, Ccdc159, Mpst, Acadsb, Gmpr, Fhl2, Cplx2, Ptpre, Cdkn1a, Fgf16, Uba1, Mpp2, Gpr173, Nsun6, Arrdc4, Naf1,
Tox3, Vcan, Hhex, Gpatch1, Tcp11, Parm1, Eml2, Plekhh3, Gfpt2, Dscam, Stard10, Hdac1, Avpr1b, Cops8, Gpc4, Rnd2, Fat1, Bmp4, Hunk, Ndfip2, Bmp7, Ptprf, Nuak1, Cmtm7, Cldnd1,
Foxc1, Fzd7, Klhl18, Sec61b, Hsd11b2, Prickle1, Polr2a, Adamts17, Lamp2, Cyp24a1, Cbr4, Gnb1l, C2cd2l, Rnf7, Sox14, Gpc3, Herc1, Dgat2, Osbpl5, Reep3, Ptch1, Glt1d1, Ptpn3, Ubl3, Tspan7,
Npepps, Mphosph6, Mknk2, Dusp6, Adamts19, Upp2, Lnx1, Kdm6b, Tnks, Vezf1, Uros, Ptbp2, Slc16a7, Btg3, Abca4, Lrrc32, Pan2, Rmnd5a, Tmcc3, Rapgef5, Plcl1, Serbp1, Glcci1, Slc19a2, Cxxc5,
Tubb1, Rbm19, Chst8, Fbxo36, Oxr1, Drc8, Scamp1, Rph3a, Sik1, Tmem176b, Yipf1, Stxbp5, Nkx2-5, Acvr2a, Chchd3, Frmd6, Sephs1, Txndc12, Arl6ip5, Serp2, Tcp11l2, Capns1, Pdcd5, Gapdh, Gtf2i,
Nt5c1b, Setd2, Il1rl2, Tbl1xr1, Svil, Psapl1, Unc13b, Uvrag, Rbbp7, Wiz, Zdhhc8, Apbb2, Smad2, Pcdh10, Lctl, Meis3, Gcdh, Lias, Pkia, Hivep1, Clip4, Slc30a10, Rgs6, Krtap5-4, Khdrbs3,
Tfrc, Cep120, Add3, Ednra, Rpusd4, Sucnr1, Sipa1l1, Pard6b, Dtx3, Sp9, Tgif1, Emx1, Pknox1, Dynll1, Tesk1, Rdx, Ints4, Sh3pxd2a, Nfe2l2, Mcf2l, Inppl1, Acvr1c, Ifi209, Etv5, Acsl5,
Ubash3b, Nobox, Zmiz2, Itgb5, Lix1, Impg1, Smtnl2, Frem1, Rplp1, Chsy1, Srcin1, Mtmr14, Blcap, Creb3l2, Pold3, Ism1, Chd7, Dot1l, Stk17b, Lin28a, Prdm6, Gdpd5, Slc9a6, Six1, Arhgap24,
Atxn7l2, Ppm1k, Bckdha, Aifm1, Bmp5, Cdh2, Lman1, Maneal, Wscd1, Bcor, Arx, Cdh20, Cldn3, Igsf9b, Ncoa3, Ntn1, Ano1, Lig3, Rnf44, Sec14l1, Tekt3, Cd55, Phlda3, Nrp1, Acot11,
Dcx, Cux2, Dpp10, Smarcd3, Map4k3, Serpinh1, Enkur, Rprd2, Lmod3, Mtif3, Leng8, Nfatc4, Nnt, Rph3al, Greb1l, Prl, Umps, Pax9, Iqcf6, Stoml1, Magel2, Bmp2, Csmd3, Htr1b, Foxk1,
Gmeb1, Igf2r, Fzd2, Fbn2, Gtf2a1, Tle2, Mmp10, Gpr183, Prpf40b, Dusp4, Ptger4, Rad54b, Dennd5b, Clptm1, Aven, Pias4, Kif26b, Rab4a, Ppic, Zcrb1, Eef1a1, Pex16, Atoh8, Opa1, Coxfa4,
Nav1, Fto, Stxbp5l, Ggn, Pax3, Bhlhe40, Tspan12, Rbms1, Trmt11, Hmgcll1, B3galt5, Caps2, Tbx19, Eno4, Ccnjl, Mfn1, Nav3, Col1a2, Ttn, Clasp1, Sbk1, Slitrk4, Dicer1, Scn2b, Dnmt1,
Sel1l, Acvr1, Slc25a39, Ddi1, Itpkc, Igf1r, Ssh2, Cd83, Tmem117, Atp6v1h, Aff1, Tstd1, Slain1, Pik3r3, C1s1, Lactb, Tle3, Prkcq, Shb, Prss23, Frmpd1, Gins3, Mef2d, Hyal2, Rbbp6,
Pip5k1c, Tbkbp1, Eepd1, Elmo2, Rab28, Slc16a1, Adamts12, Mpped2, Kcnk10, Cstf2t, Herpud2, Cdyl, Rgs3, Fchsd2, Tead1, Slamf6, Hoxb1, Pkp2, Ssbp3, Casd1, Caprin1, Cd180, Cdkal1, Ubqln2, Sidt2,
Prex1, Dnpep, Rffl, Pias1, Ankhd1, Cux1, Nos1ap, Cachd1, Bend5, Ubc, Sema6b, Foxe1, Zscan22, Smurf1, Eif4g3, Kcnj4, Gclc, Rtkn, Moxd1, Bambi, Btg2, Foxn3, Snrpb2, Plekhg3, Smad7,
Mlec, Trim71, Tgfb2, Wdr45, Pde7b, Fbxo16, Dmrt1, Cdkl4, Tfam, Ripk4, Zbtb7b, Kctd21, Ppm1h, Gstz1, Olfm3, Dgkg, Akap5, Engase, Ppm1a, Hmcn1, Afap1, Maf, Dpcd, Tet1, Tle4,
Plekha7, Notch3, Calcrl, Eya2, Gpatch4, Tjp2, Cttnbp2, Dctn6, Zdhhc19, Cnpy4, Isl1, Zmym4, Vgll4, Eed, Acer2, Dedd2, Asb7, Nfib, Rell1, Znhit3, Dok5, Osbpl7, Pard3b, Wnt11, Snx6,
Itga1, Ppp2r5b, Traf3ip2, Alpk3, Irs1, Got2, Robo2, Olfml2a, Gdnf, Cda, Ccnd1, Cdk15, Kirrel3, Vasp, Lrtm1, Il17rd
